# PHPS1

Organism: Homo sapiens
Source: Probes & Drugs

Targets (4):
- PTPN1 (protein tyrosine phosphatase non-receptor type 1): biochemical pActivity 4.72
- PTPN11 (protein tyrosine phosphatase non-receptor type 11): biochemical pActivity 5.68
- PTPN2 (protein tyrosine phosphatase non-receptor type 2): biochemical pActivity 5.42
- PTPN6 (protein tyrosine phosphatase non-receptor type 6): biochemical pActivity 4.52
